# generation of catalytic spliceosome for second transesterification step

Organism: Sus scrofa
Source: Gene Ontology annotations
Aspect: biological process
Evidence codes: IBA biological aspect of ancestor; IEA electronic annotation

Conformational rearrangement of the spliceosomal complex containing the RNA products from the 1st step of splicing to form the catalytic site for the second step of splicing.

Genes annotated directly (2):
- PRPF18 (pre-mRNA processing factor 18): involved in, IBA
- ISY1 (ISY1 spliceosome associated protein): involved in, IEA; IBA

Identifier: GO:0000350
Synonyms: formation of catalytic spliceosome for second transesterification step
Parent terms: is a protein-RNA complex assembly; part of spliceosomal conformational changes to generate catalytic conformation
